20035825-TableS5b
Homo sapiens, Harmonizome dataset GeneSigDB Published Gene Signatures

Study: PMID:20035825
Link: http://genesigdb.org/genesigdb/signaturedetail.jsp?signatureId=20035825-TableS5b
Set type: PubMedID
Association: gene-PubMedID associations by PubMedID of publication reporting gene signature
Measurement: association by data aggregation

Genes (83):
ACSS1, AKT1S1, AP1B1, AP1S1, AP2B1, ARFGAP1, ARHGAP35, ATXN7, BAG5, BAIAP2L2, BAX, CASP2, CAVIN1, CBX6, CFLAR, COX18, CTDP1, CYCS, CYP20A1, DDR1, DGCR5, DLST, DMTN, DNAJC21, DPF1,
DVL1, EP400, EYA4, FAABTP, FAM153A, FXR2, GBA2, GINS4, GPR157, GRAMD1A, GUCD1, IGSF11, IL17RD, KDM1B, MICALL1, MIDN, NDE1, NPR1, NUTM2A, ONECUT2, ORAI2, PANK2, PDLIM5, PLEKHM2, PLXNB2,
PNMA6B, PODXL2, POLE, PTPRU, QPCTL, RALGPS2, RAP1GAP, RHOF, RNF145, SCYL1, SH2B1, SLC1A5, SLC25A25, SLFN13, SMOC1, SNRPN, SREK1IP1, STK11, SUN2, TBC1D32, TNKS2, TXNRD2, TYK2, U2AF2, UBQLN1,
UBXN7, USP47, YAP1, ZNF107, ZNF282, ZNF426, ZNF443, ZNF714
